MOV10 (Homo sapiens): relations recorded in curated interaction databases (part 2 of 2)

MOV10 interacts with PCCB (BioGRID) [PMID 22658674]; PCF11 (BioGRID) [PMID 22658674]; PCGF2 (IntAct/DIP) [PMID 20543829]; PCGF6 (DIP) [PMID 20543829]; PCID2 (BioGRID) [PMID 22658674]; PCNP (BioGRID) [PMID 22658674]; PCYOX1L (BioGRID) [PMID 22658674]; PDCD6 (BioGRID) [PMID 22658674]; PDE2A (BioGRID) [PMID 22658674]; PDE4B (BioGRID) [PMID 22658674]; PDPR (BioGRID) [PMID 22658674]; PDXDC2P (BioGRID) [PMID 22658674]; PDXK (BioGRID) [PMID 22658674]; PDXP (BioGRID) [PMID 22658674]; PEBP1 (BioGRID) [PMID 22658674]; PEPD (BioGRID) [PMID 22658674]; PES1 (BioGRID) [PMID 22658674]; PEX5 (BioGRID) [PMID 22658674]; PFAS (BioGRID) [PMID 22658674]; PFKM (BioGRID) [PMID 22658674]; PGD (BioGRID) [PMID 22658674]; PHC2 (DIP) [PMID 20543829]; PHF14 (BioGRID) [PMID 22658674]; PHF20 (BioGRID) [PMID 22658674]; PHGDH (IntAct) [PMID 28877994].
MOV10 interacts with PHKA2-AS1 (BioGRID) [PMID 22658674]; PIGN (BioGRID) [PMID 22658674]; PIK3R2 (IntAct/BioGRID) [PMID 22658674, 28169297]; PIK3R4 (BioGRID) [PMID 22658674]; PINK1 (BioGRID) [PMID 31300519]; PIP5K1A (BioGRID) [PMID 22658674]; PIP5K1C (BioGRID) [PMID 22658674]; PITPNB (BioGRID) [PMID 22658674]; PKHD1L1 (DIP) [PMID 20543829]; PKNOX1 (BioGRID) [PMID 22658674]; PKP4 (BioGRID) [PMID 22658674]; PLA2G4A (BioGRID) [PMID 22658674]; PLCB3 (BioGRID) [PMID 22658674]; PLEKHA4 (BioGRID) [PMID 31091453]; PLEKHA7 (IntAct) [PMID 28877994]; PLEKHF2 (BioGRID) [PMID 22658674]; PLK3 (IntAct/BioGRID) [PMID 32707033]; PLLP (BioGRID) [PMID 22658674]; PMPCB (BioGRID) [PMID 22658674]; PMS1 (BioGRID) [PMID 17148452]; PNISR (BioGRID) [PMID 22658674]; PNMA8A (BioGRID) [PMID 33961781]; PNP (BioGRID) [PMID 22658674]; PNPLA6 (BioGRID) [PMID 22658674]; PODXL2 (BioGRID) [PMID 22658674].
MOV10 interacts with POFUT1 (BioGRID) [PMID 22658674]; POGZ (BioGRID) [PMID 22658674]; POLA1 (BioGRID) [PMID 22658674]; POLDIP2 (BioGRID) [PMID 22658674]; POLDIP3 (BioGRID) [PMID 22658674]; POLE3 (BioGRID) [PMID 22658674]; POLR1A (BioGRID) [PMID 22658674]; POLR2A (BioGRID) [PMID 22658674]; POLR2K (BioGRID) [PMID 22658674]; POLR3B (BioGRID) [PMID 22658674]; POP1 (BioGRID) [PMID 24778252]; PPAN (IntAct/BioGRID) [PMID 28514442]; PPFIBP1 (BioGRID) [PMID 22658674]; PPHLN1 (BioGRID) [PMID 22658674]; PPIB (BioGRID) [PMID 22658674]; PPM1H (BioGRID) [PMID 22658674]; PPP1R13B (BioGRID) [PMID 22658674]; PPP5C (BioGRID) [PMID 22658674]; PRAME (BioGRID) [PMID 22658674]; PRDX4 (BioGRID) [PMID 22658674]; PRIM1 (BioGRID) [PMID 22658674]; PRIM2 (BioGRID) [PMID 22658674]; PRKACA (BioGRID) [PMID 22658674]; PRKCA (BioGRID) [PMID 22658674]; PRKN (BioGRID) [PMID 35256949, 35509820].
MOV10 interacts with PRKRA (BioGRID) [PMID 33961781]; PRMT1 (BioGRID) [PMID 22658674, 29395067, 34728620]; PRPF19 (BioGRID) [PMID 22658674]; PRR11 (IntAct/BioGRID) [PMID 26186194, 28514442, 33961781]; PRR3 (BioGRID) [PMID 33961781]; PRRC2A (BioGRID) [PMID 29395067]; PRRC2B (BioGRID) [PMID 29395067]; PRRC2C (BioGRID) [PMID 29395067]; PRUNE1 (BioGRID) [PMID 22658674]; PSKH1 (IntAct/BioGRID) [PMID 32707033]; PSMB5 (BioGRID) [PMID 22658674]; PSMC3 (BioGRID) [PMID 22658674]; PSMC4 (BioGRID) [PMID 22658674]; PSMD1 (BioGRID) [PMID 22658674]; PSMD2 (BioGRID) [PMID 22658674]; PSMD3 (BioGRID) [PMID 22658674]; PSME3 (BioGRID) [PMID 22658674]; PSME3IP1 (BioGRID) [PMID 22658674]; PTBP1 (IntAct/BioGRID) [PMID 22658674, 30833792]; PTBP3 (BioGRID) [PMID 29395067]; PTCD1 (BioGRID) [PMID 22658674]; PTCD2 (BioGRID) [PMID 22658674]; PTGES3 (BioGRID) [PMID 33961781]; PTPA (BioGRID) [PMID 22658674]; PTPN18 (BioGRID) [PMID 22658674].
MOV10 interacts with PTPN9 (BioGRID) [PMID 22658674]; PTRHD1 (BioGRID) [PMID 22658674]; PUDP (BioGRID) [PMID 22658674]; PUF60 (IntAct/BioGRID) [PMID 17353931]; PUM1 (BioGRID) [PMID 29395067]; PUM2 (BioGRID) [PMID 29395067]; PUM3 (BioGRID) [PMID 22658674]; PURG (BioGRID) [PMID 33961781]; PXN (BioGRID) [PMID 22658674]; PYGO2 (BioGRID) [PMID 22658674]; PYHIN1 (BioGRID) [PMID 28077445]; PYM1 (BioGRID) [PMID 22658674]; QARS1 (BioGRID) [PMID 22658674]; QRICH1 (BioGRID) [PMID 22658674]; R3HCC1L (BioGRID) [PMID 22658674]; R3HDM1 (BioGRID) [PMID 29395067]; R3HDM2 (BioGRID) [PMID 29395067]; RAB32 (BioGRID) [PMID 22658674]; RAB34 (BioGRID) [PMID 22658674]; RAB5A (BioGRID) [PMID 22939629]; RAB5B (BioGRID) [PMID 22658674, 22939629]; RAB5C (BioGRID) [PMID 22658674]; RABL6 (BioGRID) [PMID 22658674]; RAD51D (BioGRID) [PMID 22658674]; RAF1 (BioGRID) [PMID 22658674, 36244648].
MOV10 interacts with RALY (BioGRID) [PMID 22658674, 33961781]; RANBP17 (BioGRID) [PMID 22658674]; RANBP3 (BioGRID) [PMID 22658674]; RAP1B (BioGRID) [PMID 22939629]; RAP1GDS1 (BioGRID) [PMID 22658674]; RAP2A (BioGRID) [PMID 22658674]; RAPGEF1 (BioGRID) [PMID 22658674]; RAPGEF6 (BioGRID) [PMID 22658674]; RARA (BioGRID) [PMID 22658674]; RAVER1 (BioGRID) [PMID 29395067]; RB1CC1 (BioGRID) [PMID 34226595]; RBM10 (BioGRID) [PMID 22658674]; RBM12 (BioGRID) [PMID 22658674]; RBM14 (BioGRID) [PMID 22658674]; RBM14-RBM4 (BioGRID) [PMID 22658674]; RBM19 (BioGRID) [PMID 33961781]; RBM25 (BioGRID) [PMID 22658674]; RBM3 (BioGRID) [PMID 22658674, 26472337]; RBM39 (BioGRID) [PMID 28302793]; RBM47 (BioGRID) [PMID 33961781]; RBM5 (BioGRID) [PMID 22658674]; RBMS1 (BioGRID) [PMID 29395067]; RBMS2 (BioGRID) [PMID 22658674, 29395067, 33961781]; RC3H1 (BioGRID) [PMID 23663784, 29395067, 30209976]; RC3H2 (BioGRID) [PMID 23663784, 29395067, 30209976].
MOV10 interacts with RCC1 (BioGRID) [PMID 22658674]; RCL1 (BioGRID) [PMID 22658674]; RCN1 (BioGRID) [PMID 22658674]; RECQL4 (BioGRID) [PMID 29229926]; RELT (BioGRID) [PMID 22658674]; RETREG3 (BioGRID) [PMID 22658674]; REXO4 (BioGRID) [PMID 22658674, 33961781]; RFWD3 (BioGRID) [PMID 22658674]; RFX5 (BioGRID) [PMID 22658674]; RFXANK (BioGRID) [PMID 22658674]; RHBDD2 (BioGRID) [PMID 22939629]; RHOF (BioGRID) [PMID 22658674]; RILPL1 (BioGRID) [PMID 22658674]; RILPL2 (BioGRID) [PMID 22658674]; RING1 (IntAct/DIP) [PMID 20543829]; RIOK3 (BioGRID) [PMID 22658674]; RIPK2 (BioGRID) [PMID 22658674]; RNASEH2A (BioGRID) [PMID 22658674]; RNF10 (BioGRID) [PMID 22658674]; RNF113A (BioGRID) [PMID 35819319]; RNF123 (BioGRID) [PMID 22658674]; RNF144B (BioGRID) [PMID 22658674]; RNF150 (BioGRID) [PMID 22658674]; RNF151 (BioGRID) [PMID 33961781]; RNF185 (BioGRID) [PMID 22658674].
MOV10 interacts with RNF187 (BioGRID) [PMID 22658674]; RNF2 (IntAct/DIP/BioGRID) [PMID 20543829, 24457600]; RNF216 (BioGRID) [PMID 22658674]; RNF216P1 (BioGRID) [PMID 22658674]; RNF43 (BioGRID) [PMID 35676246]; ROR2 (BioGRID) [PMID 22658674]; RPA1 (BioGRID) [PMID 24332808]; RPA2 (BioGRID) [PMID 24332808]; RPA3 (BioGRID) [PMID 24332808]; RPIA (BioGRID) [PMID 22658674]; RPL10 (BioGRID) [PMID 22939629]; RPL10A (BioGRID) [PMID 35831314]; RPL10L (BioGRID) [PMID 22939629]; RPL11 (BioGRID) [PMID 35831314]; RPL12 (BioGRID) [PMID 35831314]; RPL13 (BioGRID) [PMID 22658674, 33961781, 35831314]; RPL23AP32 (BioGRID) [PMID 33961781]; RPL26 (BioGRID) [PMID 33961781]; RPL27 (BioGRID) [PMID 35831314]; RPL30 (BioGRID) [PMID 35831314]; RPL31 (BioGRID) [PMID 22939629]; RPL34 (BioGRID) [PMID 22658674]; RPL35 (BioGRID) [PMID 33961781]; RPL36 (BioGRID) [PMID 33961781]; RPL6 (IntAct/BioGRID) [PMID 26186194, 28514442].
MOV10 interacts with RPL7A (BioGRID) [PMID 35831314]; RPL9 (BioGRID) [PMID 22939629]; RPL9P7 (BioGRID) [PMID 22939629]; RPL9P8 (BioGRID) [PMID 22939629]; RPLP0P6 (BioGRID) [PMID 22939629]; RPLP1 (BioGRID) [PMID 35831314]; RPLP2 (BioGRID) [PMID 35831314]; RPN1 (IntAct) [PMID 28877994]; RPRD1A (BioGRID) [PMID 22658674]; RPRD1B (IntAct) [PMID 28877994]; RPS10 (BioGRID) [PMID 22939629]; RPS11 (BioGRID) [PMID 35271311]; RPS13 (BioGRID) [PMID 22939629]; RPS15A (BioGRID) [PMID 22939629]; RPS19 (BioGRID) [PMID 33961781]; RPS2 (BioGRID) [PMID 26186194]; RPS24 (BioGRID) [PMID 22939629]; RPS26 (BioGRID) [PMID 22939629]; RPS27A (BioGRID) [PMID 22658674]; RPS3 (BioGRID) [PMID 22658674]; RPS5 (BioGRID) [PMID 22658674]; RPS6 (IntAct/BioGRID) [PMID 29568061, 33961781]; RPS6KA5 (IntAct/BioGRID) [PMID 32707033]; RPS6KB2 (BioGRID) [PMID 22658674]; RPSA (IntAct) [PMID 28877994].
MOV10 interacts with RPTOR (BioGRID) [PMID 22658674]; RPUSD4 (BioGRID) [PMID 22658674, 33961781]; RRBP1 (IntAct) [PMID 28877994]; RRP1B (IntAct) [PMID 20926688]; RRS1 (IntAct/BioGRID) [PMID 28514442]; RSL1D1 (BioGRID) [PMID 33961781]; RSPRY1 (IntAct) [PMID 28877994]; RSRC2 (BioGRID) [PMID 22658674]; RTP3 (BioGRID) [PMID 33961781]; RYBP (IntAct) [PMID 34316702]; RYK (BioGRID) [PMID 22658674]; S100A11 (BioGRID) [PMID 22658674]; S100A14 (BioGRID) [PMID 22658674]; S100A16 (BioGRID) [PMID 22658674]; S100A4 (BioGRID) [PMID 22658674]; SAFB (IntAct) [PMID 28877994]; SAFB2 (BioGRID) [PMID 22658674]; SAMD4B (BioGRID) [PMID 29395067]; SAMM50 (BioGRID) [PMID 32877691]; SAP30BP (BioGRID) [PMID 22658674]; SAR1A (BioGRID) [PMID 22658674]; SARAF (BioGRID) [PMID 22658674]; SCAF8 (BioGRID) [PMID 22658674]; SCAMP1 (BioGRID) [PMID 22658674]; SCAP (BioGRID) [PMID 22658674].
MOV10 interacts with SCARA3 (BioGRID) [PMID 22658674]; SCARNA5 (BioGRID) [PMID 22658674]; SCFD1 (BioGRID) [PMID 22658674]; SCRIB (BioGRID) [PMID 22658674]; SDC4 (IntAct) [PMID 28877994]; SEC13 (IntAct) [PMID 28877994]; SEC23A (IntAct) [PMID 28877994]; SEC23B (IntAct) [PMID 28877994]; SEC24C (IntAct/BioGRID) [PMID 22658674, 28877994]; SEC31A (BioGRID) [PMID 22658674]; SEC61A1 (BioGRID) [PMID 22658674]; SECISBP2 (BioGRID) [PMID 29395067]; SEH1L (IntAct) [PMID 28877994]; SELENOW (BioGRID) [PMID 22658674]; SEMA3F (BioGRID) [PMID 22658674]; SEMA7A (IntAct) [PMID 28877994]; SENP3 (BioGRID) [PMID 22939629]; SEPHS1 (IntAct) [PMID 28877994]; SEPHS2 (BioGRID) [PMID 22658674]; SEPTIN2 (IntAct) [PMID 28877994]; SEPTIN7 (IntAct) [PMID 28877994]; SERBP1 (BioGRID) [PMID 28695742]; SERPINH1 (IntAct) [PMID 28877994]; SET (IntAct) [PMID 28877994]; SETD1A (IntAct) [PMID 28877994].
MOV10 interacts with SETDB1 (BioGRID) [PMID 22658674]; SF1 (IntAct) [PMID 28877994]; SF3A1 (BioGRID) [PMID 22658674]; SFMBT2 (BioGRID) [PMID 22658674]; SFPQ (IntAct/BioGRID) [PMID 22658674, 28877994]; SFXN3 (BioGRID) [PMID 22658674]; SFXN4 (BioGRID) [PMID 22658674]; SGF29 (IntAct) [PMID 28877994]; SGTA (IntAct) [PMID 28877994]; SH3BP5 (BioGRID) [PMID 22658674]; SH3GL1 (IntAct) [PMID 28877994]; SH3KBP1 (IntAct/BioGRID) [PMID 22658674, 28877994]; SHC1 (BioGRID) [PMID 22658674]; SHKBP1 (IntAct) [PMID 28877994]; SIGMAR1 (BioGRID) [PMID 22658674]; SIPA1L3 (IntAct) [PMID 28877994]; SIRT6 (BioGRID) [PMID 34244565]; SIRT7 (BioGRID) [PMID 22586326]; SLBP (IntAct) [PMID 28877994]; SLC20A2 (BioGRID) [PMID 22658674]; SLC25A10 (BioGRID) [PMID 22658674]; SLC25A15 (BioGRID) [PMID 22658674]; SLC25A17 (BioGRID) [PMID 22658674]; SLC25A19 (BioGRID) [PMID 22658674]; SLC25A3 (BioGRID) [PMID 22658674].
MOV10 interacts with SLC25A39 (BioGRID) [PMID 22658674]; SLC25A4 (BioGRID) [PMID 22658674]; SLC31A1 (BioGRID) [PMID 22658674]; SLC35A4 (BioGRID) [PMID 22658674]; SLC35B3 (BioGRID) [PMID 22658674]; SLC39A1 (BioGRID) [PMID 22658674]; SLC39A9 (BioGRID) [PMID 22658674]; SLC4A2 (BioGRID) [PMID 22658674]; SLFN11 (BioGRID) [PMID 33536335]; SMARCC1 (BioGRID) [PMID 22658674]; SMARCC2 (BioGRID) [PMID 22658674]; SMARCE1 (BioGRID) [PMID 22658674]; SMDT1 (BioGRID) [PMID 22658674]; SMG1 (BioGRID) [PMID 29395067]; SMG5 (BioGRID) [PMID 22658674, 29395067]; SMG7 (BioGRID) [PMID 29395067]; SMN1 (IntAct) [PMID 28877994]; SMN2 (IntAct) [PMID 28877994]; SMNDC1 (BioGRID) [PMID 22658674]; SMPD1 (BioGRID) [PMID 22658674]; SMTN (IntAct/BioGRID) [PMID 22658674, 28877994]; SMYD2 (BioGRID) [PMID 22658674]; SMYD5 (BioGRID) [PMID 22658674]; SNHG1 (BioGRID) [PMID 22658674]; SNHG4 (BioGRID) [PMID 22658674].
MOV10 interacts with SNORA17A (BioGRID) [PMID 22658674]; SNORA6 (BioGRID) [PMID 22658674]; SNORA63 (BioGRID) [PMID 22658674]; SNORA8 (BioGRID) [PMID 22658674]; SNORD22 (BioGRID) [PMID 22658674]; SNORD24 (BioGRID) [PMID 22658674]; SNRNP25 (BioGRID) [PMID 22658674]; SNRNP40 (BioGRID) [PMID 22658674]; SNRNP70 (IntAct/BioGRID) [PMID 28877994, 29802200]; SNRPA1 (BioGRID) [PMID 22658674]; SNRPC (BioGRID) [PMID 22658674]; SNW1 (IntAct) [PMID 28877994]; SNX1 (BioGRID) [PMID 22658674]; SNX17 (BioGRID) [PMID 22658674]; SNX8 (BioGRID) [PMID 22658674]; SNX9 (IntAct) [PMID 28877994]; SORBS1 (IntAct) [PMID 28877994]; SORBS2 (IntAct) [PMID 28877994]; SOX15 (IntAct/BioGRID) [PMID 35140242]; SP100 (BioGRID) [PMID 22658674]; SPG21 (BioGRID) [PMID 22658674]; SPINT1 (IntAct) [PMID 28877994]; SPINT2 (BioGRID) [PMID 22658674]; SPRYD4 (BioGRID) [PMID 22658674]; SPSB3 (BioGRID) [PMID 22658674].
MOV10 interacts with SPTAN1 (IntAct) [PMID 28877994]; SPTBN1 (IntAct) [PMID 28877994]; SQOR (BioGRID) [PMID 22939629]; SQSTM1 (IntAct/BioGRID) [PMID 22658674, 28877994]; SRC (IntAct) [PMID 28877994]; SRM (BioGRID) [PMID 22658674]; SRPK2 (IntAct/BioGRID) [PMID 32707033]; SRPK3 (IntAct/BioGRID) [PMID 32707033]; SRRD (BioGRID) [PMID 22658674]; SRRM2 (IntAct) [PMID 28877994]; SRRT (IntAct) [PMID 28877994]; SRSF1 (BioGRID) [PMID 22658674]; SRSF3 (BioGRID) [PMID 33961781]; SRSF5 (BioGRID) [PMID 22939629, 33961781]; SRSF6 (BioGRID) [PMID 33961781]; SRSF7 (BioGRID) [PMID 22658674, 33961781]; SSBP4 (BioGRID) [PMID 22658674]; SSR1 (IntAct) [PMID 28877994]; ST6GALNAC4 (BioGRID) [PMID 22658674]; STAT3 (BioGRID) [PMID 22658674]; STAU1 (BioGRID) [PMID 23125841, 29395067, 36232890]; STAU2 (BioGRID) [PMID 22658674, 29395067]; STBD1 (BioGRID) [PMID 22658674]; STK10 (BioGRID) [PMID 22658674]; STK38 (IntAct/BioGRID) [PMID 32707033].
MOV10 interacts with STOML2 (IntAct) [PMID 28877994]; STON2 (IntAct) [PMID 28877994]; STRAP (BioGRID) [PMID 22658674]; STRIP1 (BioGRID) [PMID 22658674]; STRN4 (BioGRID) [PMID 22658674]; STUB1 (BioGRID) [PMID 22658674, 24778252]; STX12 (BioGRID) [PMID 22658674]; STX2 (BioGRID) [PMID 22658674]; STX6 (BioGRID) [PMID 22658674]; SUGP2 (BioGRID) [PMID 22939629]; SUMO3 (BioGRID) [PMID 22658674]; SUPT16H (BioGRID) [PMID 22658674]; SUPT4H1 (BioGRID) [PMID 22658674]; SUPT5H (BioGRID) [PMID 22658674]; SURF1 (BioGRID) [PMID 22658674]; SURF4 (BioGRID) [PMID 22658674]; SURF6 (BioGRID) [PMID 22658674, 33961781]; SYK (IntAct/BioGRID) [PMID 32707033]; SYNCRIP (BioGRID) [PMID 29395067]; SYNPO (BioGRID) [PMID 22658674]; SYT12 (BioGRID) [PMID 22658674]; SYT7 (BioGRID) [PMID 22658674]; SZRD1 (BioGRID) [PMID 22658674]; TAB1 (BioGRID) [PMID 22658674]; TAF1 (BioGRID) [PMID 22658674].
MOV10 interacts with TAF15 (BioGRID) [PMID 29884807]; TAFAZZIN (BioGRID) [PMID 22658674]; TAGLN2 (BioGRID) [PMID 22658674]; TANC1 (BioGRID) [PMID 22658674]; TAPBP (IntAct/BioGRID) [PMID 22658674, 26439010]; TAPBPL (IntAct) [PMID 26439010]; TARDBP (BioGRID) [PMID 20020773]; TATDN2 (BioGRID) [PMID 22658674]; TBC1D16 (BioGRID) [PMID 22658674]; TBCCD1 (BioGRID) [PMID 22658674]; TBRG4 (BioGRID) [PMID 22658674]; TCF12 (BioGRID) [PMID 22658674]; TCTN3 (BioGRID) [PMID 22658674]; TDP1 (BioGRID) [PMID 22658674]; TDRD3 (BioGRID) [PMID 29395067]; TEAD2 (BioGRID) [PMID 22658674]; TES (BioGRID) [PMID 22658674]; TFIP11 (BioGRID) [PMID 22658674]; THOC7 (BioGRID) [PMID 22658674]; THRA (BioGRID) [PMID 22658674]; TIAL1 (IntAct) [PMID 34517762]; TIMM22 (BioGRID) [PMID 22658674]; TK1 (BioGRID) [PMID 22658674]; TKFC (BioGRID) [PMID 22658674]; TLE5 (BioGRID) [PMID 22658674].
MOV10 interacts with TLN1 (BioGRID) [PMID 22658674]; TLX2 (IntAct/BioGRID) [PMID 35140242]; TMBIM1 (BioGRID) [PMID 22658674]; TMED10P1 (BioGRID) [PMID 22658674]; TMED3 (BioGRID) [PMID 22658674]; TMED4 (BioGRID) [PMID 22658674]; TMED9 (BioGRID) [PMID 22658674]; TMEM11 (BioGRID) [PMID 22658674]; TMEM132A (BioGRID) [PMID 22658674]; TMEM141 (BioGRID) [PMID 22658674]; TMEM164 (BioGRID) [PMID 22658674]; TMEM184A (BioGRID) [PMID 22658674]; TMEM222 (BioGRID) [PMID 22658674]; TNFRSF21 (BioGRID) [PMID 22658674]; TNIP2 (BioGRID) [PMID 27609421]; TNPO1 (BioGRID) [PMID 35831314]; TNPO2 (BioGRID) [PMID 22658674]; TNRC6A (BioGRID) [PMID 29395067]; TNRC6B (BioGRID) [PMID 29395067]; TNS3 (BioGRID) [PMID 22658674]; TOMM20 (BioGRID) [PMID 22658674]; TOMM34 (BioGRID) [PMID 22658674]; TOMM40L (BioGRID) [PMID 22658674]; TOP3B (BioGRID) [PMID 29395067]; TP53 (IntAct/BioGRID) [PMID 25609649, 32807901].
MOV10 interacts with TP53BP1 (BioGRID) [PMID 22658674]; TPD52L2 (BioGRID) [PMID 22658674]; TPGS2 (BioGRID) [PMID 22658674]; TPM3 (BioGRID) [PMID 22658674]; TRA2A (IntAct/BioGRID) [PMID 26186194, 28514442, 33961781]; TRAPPC9 (BioGRID) [PMID 22658674]; TREX1 (BioGRID) [PMID 22658674]; TRIM16 (BioGRID) [PMID 22658674]; TRIM25 (IntAct) [PMID 22810585, 28169297]; TRIM28 (BioGRID) [PMID 29955894]; TRIM29 (BioGRID) [PMID 22658674]; TRIM31 (BioGRID) [PMID 34650049]; TRIM56 (BioGRID) [PMID 22658674, 29395067]; TRIM67 (BioGRID) [PMID 36215168]; TRIP6 (BioGRID) [PMID 22658674]; TRMT2A (BioGRID) [PMID 22658674]; TSC1 (BioGRID) [PMID 22658674]; TSEN54 (BioGRID) [PMID 22658674]; TSG101 (BioGRID) [PMID 22658674]; TSPAN17 (BioGRID) [PMID 22658674]; TTC39C (BioGRID) [PMID 22658674]; TTK (BioGRID) [PMID 29395067]; TTLL11 (BioGRID) [PMID 22658674]; TUBA4A (BioGRID) [PMID 22658674]; TUBB6 (BioGRID) [PMID 22658674].
MOV10 interacts with TUBGCP3 (BioGRID) [PMID 22658674]; TUT4 (BioGRID) [PMID 29395067]; TUT7 (BioGRID) [PMID 29395067]; TWSG1 (BioGRID) [PMID 22658674]; TXLNA (BioGRID) [PMID 22658674]; TXLNG (BioGRID) [PMID 22658674]; TXN2 (BioGRID) [PMID 22658674]; TXNDC11 (BioGRID) [PMID 22658674]; TYK2 (BioGRID) [PMID 22658674]; UBA52 (BioGRID) [PMID 22658674]; UBAP1 (BioGRID) [PMID 22658674]; UBB (BioGRID) [PMID 22658674]; UBC (BioGRID) [PMID 22658674]; UBE2O (BioGRID) [PMID 34921745]; UBE2Z (BioGRID) [PMID 22658674]; UBL4A (BioGRID) [PMID 22658674]; UBR4 (BioGRID) [PMID 22658674]; UBXN6 (BioGRID) [PMID 22658674]; UBXN8 (BioGRID) [PMID 22658674]; UFD1 (BioGRID) [PMID 22658674]; UFL1 (BioGRID) [PMID 32807901]; UIMC1 (BioGRID) [PMID 22658674]; UMPS (BioGRID) [PMID 22658674]; UNC119B (BioGRID) [PMID 22658674]; UNC13A (BioGRID) [PMID 22658674].
MOV10 interacts with UPF1 (IntAct/BioGRID) [PMID 24778252, 29395067, 34517762, 35271311]; UQCR10 (BioGRID) [PMID 22658674, 22939629]; UQCRC1 (BioGRID) [PMID 22658674]; UQCRFS1 (BioGRID) [PMID 22658674]; URM1 (BioGRID) [PMID 22658674]; UROD (BioGRID) [PMID 22658674]; USP11 (BioGRID) [PMID 22658674]; USP13 (BioGRID) [PMID 22658674]; USP18 (BioGRID) [PMID 22658674]; USP2 (BioGRID) [PMID 22658674]; USP22 (BioGRID) [PMID 22658674]; USP5 (BioGRID) [PMID 22658674]; USPL1 (BioGRID) [PMID 22658674]; UTP4 (BioGRID) [PMID 22658674]; VASP (BioGRID) [PMID 22658674]; VCF1 (BioGRID) [PMID 22658674]; VCPIP1 (BioGRID) [PMID 22658674]; VDAC1 (BioGRID) [PMID 22658674]; VKORC1L1 (BioGRID) [PMID 22658674]; VPS11 (BioGRID) [PMID 22658674]; VPS26B (BioGRID) [PMID 22658674]; VPS35 (BioGRID) [PMID 22658674]; VPS36 (BioGRID) [PMID 22658674]; WBP11 (BioGRID) [PMID 22658674]; WDFY3 (BioGRID) [PMID 22658674].
MOV10 interacts with WDR1 (BioGRID) [PMID 22658674]; WDR18 (BioGRID) [PMID 22658674]; WDR37 (BioGRID) [PMID 22658674]; WDR55 (BioGRID) [PMID 22658674]; WDR81 (BioGRID) [PMID 22658674]; WDR83OS (BioGRID) [PMID 22658674]; WFDC1 (BioGRID) [PMID 22658674]; WLS (BioGRID) [PMID 22658674]; WRN (BioGRID) [PMID 29395067]; WWC1 (BioGRID) [PMID 22658674]; WWP2 (BioGRID) [PMID 22658674, 31048545]; XPNPEP1 (BioGRID) [PMID 22658674]; XPO5 (BioGRID) [PMID 22658674]; XPO7 (BioGRID) [PMID 22658674]; XRCC4 (BioGRID) [PMID 35831314]; XRCC6 (BioGRID) [PMID 22658674]; XRN2 (BioGRID) [PMID 22658674, 29395067]; XXYLT1 (BioGRID) [PMID 22658674]; YAP1 (BioGRID) [PMID 22658674]; YARS1 (BioGRID) [PMID 22658674]; YBX1 (IntAct) [PMID 23986595, 25497084]; YBX2 (BioGRID) [PMID 33961781]; YDJC (BioGRID) [PMID 22658674]; YIPF1 (BioGRID) [PMID 22658674]; YTHDF1 (BioGRID) [PMID 34133714].
MOV10 interacts with YTHDF2 (BioGRID) [PMID 29395067]; YTHDF3 (BioGRID) [PMID 29395067]; YWHAZ (BioGRID) [PMID 22658674]; ZBTB11 (BioGRID) [PMID 22658674]; ZBTB2 (BioGRID) [PMID 33301849]; ZBTB47 (BioGRID) [PMID 33961781]; ZC3H18 (BioGRID) [PMID 22658674, 29298432]; ZC3H3 (IntAct/BioGRID) [PMID 22658674, 26186194, 28514442, 33961781]; ZC3H7A (BioGRID) [PMID 29395067]; ZC3H7B (BioGRID) [PMID 22658674]; ZC3HAV1 (IntAct/BioGRID) [PMID 28514442, 29395067]; ZCCHC3 (BioGRID) [PMID 29395067]; ZDHHC6 (BioGRID) [PMID 22658674]; ZDHHC7 (BioGRID) [PMID 22658674]; ZFC3H1 (IntAct/BioGRID) [PMID 28514442, 33961781]; ZFP36 (BioGRID) [PMID 29395067]; ZFP36L2 (BioGRID) [PMID 29395067]; ZFR (BioGRID) [PMID 22658674]; ZMYM3 (BioGRID) [PMID 22658674]; ZMYM4 (BioGRID) [PMID 22658674]; ZNF174 (BioGRID) [PMID 22658674]; ZNF207 (BioGRID) [PMID 22658674]; ZNF248 (BioGRID) [PMID 22658674]; ZNF326 (IntAct/BioGRID) [PMID 30833792]; ZNF343 (BioGRID) [PMID 22658674].
MOV10 interacts with ZNF346 (BioGRID) [PMID 33961781]; ZNF460 (BioGRID) [PMID 22658674]; ZNF544 (BioGRID) [PMID 22658674]; ZNF558 (BioGRID) [PMID 22658674]; ZNF561 (BioGRID) [PMID 22658674]; ZNF574 (BioGRID) [PMID 33961781]; ZNF598 (BioGRID) [PMID 29395067]; ZNF618 (BioGRID) [PMID 22658674]; ZNF623 (BioGRID) [PMID 22658674]; ZNF672 (BioGRID) [PMID 22658674]; ZNF740 (BioGRID) [PMID 22658674]; ZNF746 (BioGRID) [PMID 25315684]; ZNF76 (BioGRID) [PMID 22658674]; ZNF772 (BioGRID) [PMID 22658674]; ZNF780A (BioGRID) [PMID 22658674]; ZNF787 (BioGRID) [PMID 22658674]; ZNFX1 (BioGRID) [PMID 22658674]; ZNHIT3 (BioGRID) [PMID 22658674]; ZRANB1 (BioGRID) [PMID 22658674, 35944360]; ZSCAN29 (BioGRID) [PMID 22658674]; ZSCAN32 (BioGRID) [PMID 22658674].
MOV10 is in a complex with ACIN1 (CORUM) [PMID 12226669]; AGO2 (CORUM) [PMID 17507929]; ALYREF (CORUM) [PMID 12226669]; AQR (CORUM) [PMID 12226669]; BCAS2 (CORUM) [PMID 12226669]; BUD13 (CORUM) [PMID 12226669]; BUD31 (CORUM) [PMID 12226669]; CACTIN (CORUM) [PMID 12226669]; CD2BP2 (CORUM) [PMID 12226669]; CDC40 (CORUM) [PMID 12226669]; CDC5L (CORUM) [PMID 12226669]; CDK12 (CORUM) [PMID 12226669]; CFAP20 (CORUM) [PMID 12226669]; CIRBP (CORUM) [PMID 12226669]; CPSF6 (CORUM) [PMID 12226669]; CRNKL1 (CORUM) [PMID 12226669]; CTNNBL1 (CORUM) [PMID 12226669]; CWC15 (CORUM) [PMID 12226669]; CWC22 (CORUM) [PMID 12226669]; DDX17 (CORUM) [PMID 12226669]; DDX23 (CORUM) [PMID 12226669]; DDX39B (CORUM) [PMID 12226669]; DDX3X (CORUM) [PMID 12226669]; DDX41 (CORUM) [PMID 12226669]; DDX46 (CORUM) [PMID 12226669].
MOV10 is in a complex with DDX5 (CORUM) [PMID 12226669]; DHX15 (CORUM) [PMID 12226669]; DHX16 (CORUM) [PMID 12226669]; DHX38 (CORUM) [PMID 12226669]; DHX8 (CORUM) [PMID 12226669]; DHX9 (CORUM) [PMID 12226669]; DICER1 (CORUM) [PMID 17507929]; DNAJC8 (CORUM) [PMID 12226669]; EFTUD2 (CORUM) [PMID 12226669]; EIF4A3 (CORUM) [PMID 12226669]; EIF6 (CORUM) [PMID 17507929]; ESS2 (CORUM) [PMID 12226669]; HTATSF1 (CORUM) [PMID 12226669]; IGF2BP3 (CORUM) [PMID 12226669]; IK (CORUM) [PMID 12226669]; ISY1 (CORUM) [PMID 12226669]; LSM2 (CORUM) [PMID 12226669]; LSM3 (CORUM) [PMID 12226669]; LSM4 (CORUM) [PMID 12226669]; LSM6 (CORUM) [PMID 12226669]; LSM7 (CORUM) [PMID 12226669]; LUC7L3 (CORUM) [PMID 12226669]; MAGOH (CORUM) [PMID 12226669]; MFAP1 (CORUM) [PMID 12226669]; MTREX (CORUM) [PMID 12226669].
MOV10 is in a complex with NCBP1 (CORUM) [PMID 12226669]; NCBP2 (CORUM) [PMID 12226669]; NUDT21 (CORUM) [PMID 12226669]; PABPC1 (CORUM) [PMID 12226669]; PAXBP1 (CORUM) [PMID 12226669]; PLRG1 (CORUM) [PMID 12226669]; PPIE (CORUM) [PMID 12226669]; PPIH (CORUM) [PMID 12226669]; PPIL1 (CORUM) [PMID 12226669]; PPIL2 (CORUM) [PMID 12226669]; PPIL3 (CORUM) [PMID 12226669]; PPM1G (CORUM) [PMID 12226669]; PPWD1 (CORUM) [PMID 12226669]; PRP4K (CORUM) [PMID 12226669]; PRPF18 (CORUM) [PMID 12226669]; PRPF19 (CORUM) [PMID 12226669]; PRPF3 (CORUM) [PMID 12226669]; PRPF31 (CORUM) [PMID 12226669]; PRPF4 (CORUM) [PMID 12226669]; PRPF40A (CORUM) [PMID 12226669]; PRPF6 (CORUM) [PMID 12226669]; PRPF8 (CORUM) [PMID 12226669]; PUF60 (CORUM) [PMID 12226669]; RBM15 (CORUM) [PMID 12226669]; RBM17 (CORUM) [PMID 12226669].
MOV10 is in a complex with RBM22 (CORUM) [PMID 12226669]; RBM25 (CORUM) [PMID 12226669]; RBM39 (CORUM) [PMID 12226669]; RBM8A (CORUM) [PMID 12226669]; RNPS1 (CORUM) [PMID 12226669]; RPL10A (CORUM) [PMID 17507929]; RPL11 (CORUM) [PMID 17507929]; RPL12 (CORUM) [PMID 17507929]; RPL13 (CORUM) [PMID 17507929]; RPL14 (CORUM) [PMID 17507929]; RPL15 (CORUM) [PMID 17507929]; RPL18A (CORUM) [PMID 17507929]; RPL19 (CORUM) [PMID 17507929]; RPL21 (CORUM) [PMID 17507929]; RPL27 (CORUM) [PMID 17507929]; RPL28 (CORUM) [PMID 17507929]; RPL30 (CORUM) [PMID 17507929]; RPL32 (CORUM) [PMID 17507929]; RPL34 (CORUM) [PMID 17507929]; RPL35A (CORUM) [PMID 17507929]; RPL36 (CORUM) [PMID 17507929]; RPL37A (CORUM) [PMID 17507929]; RPL7 (CORUM) [PMID 17507929]; RPL7A (CORUM) [PMID 17507929]; RPLP1 (CORUM) [PMID 17507929].
MOV10 is in a complex with RPLP2 (CORUM) [PMID 17507929]; RSL24D1 (CORUM) [PMID 17507929]; SART1 (CORUM) [PMID 12226669]; SF1 (CORUM) [PMID 12226669]; SF3A1 (CORUM) [PMID 12226669]; SF3A2 (CORUM) [PMID 12226669]; SF3A3 (CORUM) [PMID 12226669]; SF3B1 (CORUM) [PMID 12226669]; SF3B2 (CORUM) [PMID 12226669]; SF3B3 (CORUM) [PMID 12226669]; SF3B4 (CORUM) [PMID 12226669]; SF3B6 (CORUM) [PMID 12226669]; SLU7 (CORUM) [PMID 12226669]; SMNDC1 (CORUM) [PMID 12226669]; SMU1 (CORUM) [PMID 12226669]; SNRNP200 (CORUM) [PMID 12226669]; SNRNP27 (CORUM) [PMID 12226669]; SNRNP40 (CORUM) [PMID 12226669]; SNRNP70 (CORUM) [PMID 12226669]; SNRPA (CORUM) [PMID 12226669]; SNRPA1 (CORUM) [PMID 12226669]; SNRPB (CORUM) [PMID 12226669]; SNRPB2 (CORUM) [PMID 12226669]; SNRPC (CORUM) [PMID 12226669]; SNRPD1 (CORUM) [PMID 12226669].
MOV10 is in a complex with SNRPD2 (CORUM) [PMID 12226669]; SNRPD3 (CORUM) [PMID 12226669]; SNRPE (CORUM) [PMID 12226669]; SNRPF (CORUM) [PMID 12226669]; SNRPG (CORUM) [PMID 12226669]; SNU13 (CORUM) [PMID 12226669]; SNW1 (CORUM) [PMID 12226669]; SPEN (CORUM) [PMID 12226669]; SRRM1 (CORUM) [PMID 12226669]; SRRM2 (CORUM) [PMID 12226669]; SRRT (CORUM) [PMID 12226669]; SRSF1 (CORUM) [PMID 12226669]; SRSF11 (CORUM) [PMID 12226669]; SRSF2 (CORUM) [PMID 12226669]; SRSF3 (CORUM) [PMID 12226669]; SRSF4 (CORUM) [PMID 12226669]; SRSF5 (CORUM) [PMID 12226669]; SRSF6 (CORUM) [PMID 12226669]; SRSF7 (CORUM) [PMID 12226669]; SRSF9 (CORUM) [PMID 12226669]; SYF2 (CORUM) [PMID 12226669]; TARBP2 (CORUM) [PMID 17507929]; TCERG1 (CORUM) [PMID 12226669]; TFIP11 (CORUM) [PMID 12226669]; THOC1 (CORUM) [PMID 12226669].
MOV10 is in a complex with THOC2 (CORUM) [PMID 12226669]; THOC3 (CORUM) [PMID 12226669]; THOC5 (CORUM) [PMID 12226669]; THOC6 (CORUM) [PMID 12226669]; THOC7 (CORUM) [PMID 12226669]; TRA2B (CORUM) [PMID 12226669]; TRIR (CORUM) [PMID 12226669]; TXNL4A (CORUM) [PMID 12226669]; U2AF1 (CORUM) [PMID 12226669]; U2AF2 (CORUM) [PMID 12226669]; U2SURP (CORUM) [PMID 12226669]; USP39 (CORUM) [PMID 12226669]; VIRMA (CORUM) [PMID 12226669]; WBP11 (CORUM) [PMID 12226669]; WTAP (CORUM) [PMID 12226669]; XAB2 (CORUM) [PMID 12226669]; ZNF207 (CORUM) [PMID 12226669].